Organism: Rattus norvegicus
Source: PathWhiz, Enrichment Map gene sets
Note: members projected from human orthologs

Genes (9):
- Hgd (homogentisate 1, 2-dioxygenase)
- Yars1 (tyrosyl-tRNA synthetase 1)
- Farsa (phenylalanyl-tRNA synthetase subunit alpha)
- Got1 (glutamic-oxaloacetic transaminase 1)
- Hpd (4-hydroxyphenylpyruvate dioxygenase)
- Fah (fumarylacetoacetate hydrolase)
- Tat (tyrosine aminotransferase)
- Pah (phenylalanine hydroxylase)
- Farsb (phenylalanyl-tRNA synthetase subunit beta)

Pathway: Phenylketonuria
Identifier: PW000119
